SARS-CoV perturbation; 477 Down Genes from GEN3VA; Human Vero E6 cells; Accession: GSE30589 Platform: GPL570 Entry 4
Homo sapiens, Enrichr library COVID-19 Related Gene Sets 2021

Study: GSE30589
Set type: gene sets from coronavirus studies: infection signatures, host interactors and screen hits
Resource: https://maayanlab.cloud/covid19/

Genes (444):
ITM2B, EMG1, CBX1, HMGB1, RFC4, CHRDL1, SNX4, RPL29, COX6B1, BEX2, WDR83OS, LYPLA1, DCK, UQCRH, LSM7, SCG5, RBBP7, SPAG5, MRPL32, CD81, LAP3, AQP1, CEP170, PRDX5, PHB1,
LAMB1, AKR1B1, NIF3L1, PFN2, OSTC, NAE1, ISCU, TALDO1, HAT1, LGALS1, DERA, EMC4, TSLIG1, HTATSF1, NHP2, MOB4, NCAPG2, MRPL15, DYNLT3, EIF3I, LDHB, S100A11, CXXC5, DAP3, PFN1,
LYSET, SRP19, AP2M1, ORMDL2, ARMCX2, SLAIN1, DYNLT1, NELFE, TMEM258, CHCHD10, TM4SF4, RPS8, PRIM1, DPP3, SUMO4, PIGP, NEDD8, BOLA3, PSMA7, F2RL1, PSME2, UBL5, SF3B5, SEC23A, PTMA,
TOMM5, SPCS1, DAD1, PPIB, SNRPB, KIF20A, CAPG, AMIGO2, GLO1, HAUS1, RPL34, PTDSS1, FKBP1B, SSB, BABAM1, NOP10, UNC50, NDC80, MIF, SMIM20, RPL6, FBL, POLR2G, TAF12, ATRAID,
LAPTM4A, NAA10, EPCAM, ANP32A, PSMD14, POLR2J, CIB1, SARNP, RRM1, PSMA1, FAM8A1, PGAM1, SRP54, PSMA4, ROMO1, MAD2L2, EID1, EIF2D, SPC25, AIFM1, GAPDH, UQCRC1, CENPW, SNRPA, SUMO2,
NFU1, JTB, SUSD5, CORO1C, MRPL17, PCMT1, GEMIN5, EDF1, NDUFAB1, VDAC3, PRDX4, SGMS1, SEC11C, NPC2, TNFRSF21, SCP2, KCTD9, SEC61G, BBS5, ISCA2, APOO, PDIA5, GOLT1B, RPS13, UBE2Q2,
UBQLN2, SSR4, TUBB, OST4, CKLF, PDCD10, CHTF8, HEBP2, ABCB10, CHMP5, TIMP1, AHCY, RPS5, DPYSL2, SEC11A, TMEM243, RDH14, SNRPG, PSENEN, MCUR1, ITGB3BP, VAMP7, TMBIM4, HMGN4, EBPL,
STAU1, DONSON, GPR160, CNOT10, NPM1, HEBP1, ACTR10, RPL30, PRKAR2B, DYNLL1, COMMD8, C1D, COX7A2, GTF3C6, YWHAB, RPS25, PNPT1, UBLCP1, KRT18, GHITM, MRPL42, S100A13, PLP2, C1QBP, MRPL13,
SLC39A10, PSME1, MORF4L1, TMSB10, SUMO1, GJA1, AMZ2, TMEM50A, RAC1, PSMD8, GNG5, CRIP1, HSD17B10, MSH2, YBX1, BANF1, PLS3, OXSM, SEC24B, MYH10, COPS5, TCEAL8, ANP32E, MPLKIP, EZH2,
DLGAP5, AGPS, RPL36AL, GPX4, EBNA1BP2, NDUFA8, CMC1, ANKRD39, ZNF593, VAMP3, BUB3, EPDR1, PSMB6, YIF1A, RABAC1, PDHB, ASNSD1, TAX1BP3, PPA1, SRP9, LIAS, METTL9, STK39, NAA20, MTERF3,
CDC16, BCAP31, RPS29, MRPL11, MICU2, CETN3, ETFB, MRPL16, CDKN3, IDH3B, EMC9, TUBB6, DKC1, ACTL6A, EXTL2, CRIP2, PTTG1, APEX1, RPAP3, FABP5, KGD4, MRPL1, EPHA7, TMX1, PSMC6,
MRPS35, TSPAN6, G3BP2, GINS1, GALNT7, NOC3L, RPS18, GNPDA2, CD63, NME1, ELOVL7, FIBP, GPX1, MRPS30, AIDA, RNF20, STOML2, UBA3, CCND1, PUS7, EMC2, ZDHHC6, BNIP3, ETHE1, SDC2,
EXOSC8, BCAS2, PPT1, CKS2, GNL2, BEX1, TTK, TMED2, LDHA, SLC61A1, SLC25A5, RNASEH2A, TIMP2, PSMA2, GLRX2, TXN, STEAP1, TAF13, LACTB2, UXT, FNBP1L, PSMB3, CUEDC2, MRPL2, MMADHC,
DPY30, GTF2E1, CISD1, RAP1B, UQCRQ, GNG11, HDHD2, HMGN3, MMGT1, FTL, NUF2, PLXDC2, SYPL1, GPI, UBE2D2, ZMAT2, TOP2B, DEPDC7, SPINT2, LDOC1, GMNN, NIT2, ARL6IP5, YWHAQ, GEMIN6,
SLC25A15, SNX7, PGRMC1, CLDN2, ASF1A, NDUFS2, MCEE, TDP2, SNRPE, TIPIN, SNRPD2, PARK7, CBR1, LYZ, FGF13, GNAI1, TSEN34, SLC25A39, MRPL27, SNX10, SYNCRIP, OCIAD2, IER3IP1, LYSMD2, MRPL46,
TUBG1, NUP107, UGT8, TUBA1A, RNF128, NDUFA12, UBE2K, RMI1, CDC20, CKS1B, SUPT16H, SH3BGRL, FAM107B, PCNA, CCNA2, POLE2, VCAN, BNIP3L, CFL1, PFDN5, LCLAT1, PTGFRN, SLC9A6, SUCLA2, CDK4,
PRPS1, FAM216A, CDC26, PPP2R1A, DECR1, PRPF3, MAD2L1, NDUFA1, LEO1, UCHL3, IMMP1L, PJA2, MAGED1, RPL32, KPNA2, NDUFV2, DDX1, RPS17, PFKM, MAGOH, CRYZ, LRP11, GSKIP, USP1, SERPINI1,
RUVBL1, RPL24, LAMTOR5, SMARCA5, MMP10, TMEM14A, POP5, PSMB8, NUP37, ADSL, DBI, AP3S1, MZT2A, VAMP8, FGFBP3, RAB1B, CAPNS1, ARMCX6, ERH
